Organism: Mus musculus
Source: Alliance of Genome Resources curated wild-type expression
Aspect: anatomical structure

Genes expressed here (13):
- Aldh1a2 (aldehyde dehydrogenase family 1, subfamily A2): (TS20, immunohistochemistry) PMID:21138976
- Ccbe1 (collagen and calcium binding EGF domains 1): (TS19, knock-in reporter) PMID:30204931; (TS21, knock-in reporter) PMID:30204931; 1 more
- Hand1 (heart and neural crest derivatives expressed 1): (TS15, RNA in situ) PMID:20882677; (TS17, RNA in situ) PMID:20882677; 2 more
- Itgb5 (integrin beta 5): (TS21, RNA in situ) PMID:8821033
- Kit (Kit proto-oncogene receptor tyrosine kinase): (TS22, immunohistochemistry) PMID:26438843
- Lrp2 (low density lipoprotein receptor-related protein 2): (TS19, immunohistochemistry) PMID:26822476; (TS21, immunohistochemistry) PMID:26822476; 1 more
- Osr1 (odd-skipped related transcription factor 1): (TS21, RNA in situ) PMID:16223478
- Popdc2 (popeye domain containing 2): (TS21, knock-in reporter) PMID:18189275; (TS20, knock-in reporter) PMID:18189275
- Pygm (muscle glycogen phosphorylase): (TS23, RNA in situ) PMID:21267068
- Thbs1 (thrombospondin 1): (TS24, RNA in situ) PMID:8400410
- Thbs2 (thrombospondin 2): (TS24, RNA in situ) PMID:8400410
- Upk3b (uroplakin 3B): (TS15, RNA in situ) PMID:25389758; (TS22, RNA in situ) PMID:25389758; 1 more
- Wt1 (WT1 transcription factor): (TS21, RNA in situ) PMID:22546693; (TS19, RNA in situ) PMID:22546693

Structure: parietal pericardium
Identifier: EMAPA:16588
Synonyms: pericardium parietal mesothelium
Parent terms: is a parietal mesothelium; part of pericardium
